hydrolase activity
Candida tropicalis MYA-3404, Gene Ontology annotations

Catalysis of the hydrolysis of various bonds, e.g. C-O, C-N, C-C, phosphoric anhydride bonds, etc.

Identifier: GO:0016787
Parent terms: is a catalytic activity
Child terms with annotated genes: peptidase activity (107); hydrolase activity, acting on ester bonds (150); hydrolase activity, acting on glycosyl bonds (48); hydrolase activity, acting on ether bonds (1); hydrolase activity, acting on carbon-nitrogen (but not peptide) bonds (38); hydrolase activity, acting on acid anhydrides (151); hydrolase activity, acting on carbon-carbon bonds (1); serine hydrolase activity (23); hydrolase activity, acting on carbon-sulfur bonds (1); palmitoyl hydrolase activity (1)
Aspect: molecular function
Further genes annotated only to more specific terms: 457
Evidence codes: IEA electronic annotation

Genes annotated directly: enables, IEA (89):
CDC48, CMP1, CTRG_00079, CTRG_00083, CTRG_00089, CTRG_00209, CTRG_00219, CTRG_00220, CTRG_00280, CTRG_00287, CTRG_00729, CTRG_00802, CTRG_01106, CTRG_01242, CTRG_01285, CTRG_01499, CTRG_01502, CTRG_01665, CTRG_01990, CTRG_02053, CTRG_02345, CTRG_02604, CTRG_02739, CTRG_02806, CTRG_03703,
CTRG_03707, CTRG_03740, CTRG_04009, CTRG_04045, CTRG_04132, CTRG_04138, CTRG_04156, CTRG_04358, CTRG_04359, CTRG_04376, CTRG_04385, CTRG_04525, CTRG_04631, CTRG_04677, CTRG_04743, CTRG_04759, CTRG_04838, CTRG_04851, CTRG_04898, CTRG_05184, CTRG_05252, CTRG_05358, CTRG_05405, CTRG_05447, CTRG_06040,
CTRG_06046, CTRG_06059, CTRG_06127, CTRG_06197, DAC1, DAL1, DBR1, DCP2, DOG1, DUT1, FCA1, FGR10, GDA1, GLC7, GLO2, HAM1, HMI1, HYU1, IAH1, IDI1, MRE11, PCD1, PHM5, PHO15, PPG1,
PPH21, PPH3, PPT1, PPZ1, PR26, RHR2, RPT1, RPT2, RPT4, RPT5, RPT6, SAL6, SIT4, YSA1
